syndactyly type 5
Homo sapiens, GenCC gene-disease validity submissions

Identifier: MONDO:0008516

Genes (1):
- HOXD13 (homeobox D13): supportive (autosomal dominant, Orphanet) PMID:17236141; strong (autosomal dominant, PanelApp Australia) PMID:32509852 PMID:34777468
